Polr1c (polymerase (RNA) I polypeptide C)
Mus musculus, RegNetwork

Targets (133):
- Adcy2 (adenylate cyclase 2)
- Fbl (fibrillarin)
- Polr2f (polymerase (RNA) II (DNA directed) polypeptide F)
- Wdr36 (WD repeat domain 36)
- Entpd2 (ectonucleoside triphosphate diphosphohydrolase 2)
- Dcaf13 (DDB1 and CUL4 associated factor 13)
- Nat10 (N-acetyltransferase 10)
- Polr2h (polymerase (RNA) II (DNA directed) polypeptide H)
- Impdh2 (inosine monophosphate dehydrogenase 2)
- Gucy2e (guanylate cyclase 2e)
- Ctps2 (cytidine 5'-triphosphate synthase 2)
- Polr3a (polymerase (RNA) III (DNA directed) polypeptide A)
- Ttf1 (transcription termination factor, RNA polymerase I)
- Nudt2 (nudix hydrolase 2)
- Cct5 (chaperonin containing TCP1 subunit 5)
- Emg1 (EMG1 N1-specific pseudouridine methyltransferase)
- Itpa (inosine triphosphatase (nucleoside triphosphate pyrophosphatase))
- Snapc1 (small nuclear RNA activating complex, polypeptide 1)
- Lzts1 (leucine zipper, putative tumor suppressor 1)
- Polr3e (polymerase (RNA) III (DNA directed) polypeptide E)
- Npr1 (natriuretic peptide receptor 1)
- Gtf3c3 (general transcription factor IIIC, polypeptide 3)
- Polr2e (polymerase (RNA) II (DNA directed) polypeptide E)
- Polr2l (polymerase (RNA) II (DNA directed) polypeptide L)
- Adcy8 (adenylate cyclase 8)
- Nme4 (NME/NM23 nucleoside diphosphate kinase 4)
- Gtf2h3 (general transcription factor IIH, polypeptide 3)
- Pwp2 (PWP2 periodic tryptophan protein homolog (yeast))
- Gtf3c4 (general transcription factor IIIC, polypeptide 4)
- Imp3 (IMP3, U3 small nucleolar ribonucleoprotein)
- Gucy1b1 (guanylate cyclase 1, soluble, beta 1)
- Imp4 (IMP4, U3 small nucleolar ribonucleoprotein)
- Pno1 (partner of NOB1 homolog)
- Ebna1bp2 (EBNA1 binding protein 2)
- Zfp143 (zinc finger protein 143)
- Bysl (bystin-like)
- Nme7 (NME/NM23 family member 7)
- Dohh (deoxyhypusine hydroxylase/monooxygenase)
- Rrn3 (RRN3 RNA polymerase I transcription factor homolog (yeast))
- Nme2 (NME/NM23 nucleoside diphosphate kinase 2)
- Gch1 (GTP cyclohydrolase 1)
- Brf1 (BRF1, RNA polymerase III transcription initiation factor 90 kDa subunit)
- Adcy1 (adenylate cyclase 1)
- Ercc2 (excision repair cross-complementing rodent repair deficiency, complementation group 2)
- Adcy6 (adenylate cyclase 6)
- Nme6 (NME/NM23 nucleoside diphosphate kinase 6)
- Gucy2f (guanylate cyclase 2f)
- Gtf2h4 (general transcription factor II H, polypeptide 4)
- Nop56 (NOP56 ribonucleoprotein)
- Mak16 (MAK16 homolog)
- Taf1c (TATA-box binding protein associated factor, RNA polymerase I, C)
- Pnpt1 (polyribonucleotide nucleotidyltransferase 1)
- Adcy10 (adenylate cyclase 10)
- Cdk7 (cyclin dependent kinase 7)
- Nhp2 (NHP2 ribonucleoprotein)
- Nop58 (NOP58 ribonucleoprotein)
- Cavin1 (caveolae associated 1)
- Nmd3 (NMD3 ribosome export adaptor)
- Wdr3 (WD repeat domain 3)
- Adcy4 (adenylate cyclase 4)
- Nip7 (NIP7, nucleolar pre-rRNA processing protein)
- Snapc3 (small nuclear RNA activating complex, polypeptide 3)
- Cct7 (chaperonin containing TCP1 subunit 7)
- Gucy2d (guanylate cyclase 2d)
- Polr3f (polymerase (RNA) III (DNA directed) polypeptide F)
- Pkm (pyruvate kinase, muscle)
- Polr2k (polymerase (RNA) II (DNA directed) polypeptide K)
- Polr3k (polymerase (RNA) III (DNA directed) polypeptide K)
- Bop1 (block of proliferation 1)
- Polr2j (polymerase (RNA) II (DNA directed) polypeptide J)
- Noc4l (NOC4 like)
- Ppan (peter pan homolog)
- Mocs1 (molybdenum cofactor synthesis 1)
- Polr1b (polymerase (RNA) I polypeptide B)
- Ftsj3 (FtsJ RNA 2'-O-methyltransferase 3)
- Cct2 (chaperonin containing TCP1 subunit 2)
- Ercc6 (excision repair cross-complementing rodent repair deficiency, complementation group 6)
- Rpf2 (ribosome production factor 2 homolog)
- Wdr74 (WD repeat domain 74)
- Polr3d (polymerase (RNA) III (DNA directed) polypeptide D)
- Polr2g (polymerase (RNA) II (DNA directed) polypeptide G)
- Polr2b (polymerase (RNA) II (DNA directed) polypeptide B)
- Rpf1 (ribosome production factor 1 homolog)
- Ctps1 (cytidine 5'-triphosphate synthase 1)
- Ccnh (cyclin H)
- Tsr1 (TSR1 20S rRNA accumulation)
- Taf1b (TATA-box binding protein associated factor, RNA polymerase I, B)
- Nfib (nuclear factor I/B)
- Polr3h (polymerase (RNA) III (DNA directed) polypeptide H)
- Ntpcr (nucleoside-triphosphatase, cancer-related)
- Polr3g (polymerase (RNA) III (DNA directed) polypeptide G)
- Nme1 (NME/NM23 nucleoside diphosphate kinase 1)
- Eif3i (eukaryotic translation initiation factor 3, subunit I)
- Bdp1 (B double prime 1, subunit of RNA polymerase III transcription initiation factor IIIB)
- Dimt1 (DIM1 rRNA methyltransferase and ribosome maturation factor)
- Pklr (pyruvate kinase liver and red blood cell)
- Tbp (TATA box binding protein)
- Adcy7 (adenylate cyclase 7)
- Nme5 (NME/NM23 family member 5)
- Snapc2 (small nuclear RNA activating complex, polypeptide 2)
- Ssb (small RNA binding exonuclease protection factor La)
- Pwp1 (PWP1 homolog, endonuclein)
- Ercc3 (excision repair cross-complementing rodent repair deficiency, complementation group 3)
- Kars1 (lysyl-tRNA synthetase 1)
- Npr2 (natriuretic peptide receptor 2)
- Gucy1a1 (guanylate cyclase 1, soluble, alpha 1)
- Ak3 (adenylate kinase 3)
- Entpd8 (ectonucleoside triphosphate diphosphohydrolase 8)
- Gar1 (GAR1 ribonucleoprotein)
- Entpd1 (ectonucleoside triphosphate diphosphohydrolase 1)
- Eif6 (eukaryotic translation initiation factor 6)
- Utp15 (UTP15 small subunit processome component)
- Nop2 (NOP2 nucleolar protein)
- Abce1 (ATP-binding cassette, sub-family E member 1)
- Pa2g4 (proliferation-associated 2G4)
- Brix1 (BRX1, biogenesis of ribosomes)
- Polr3b (polymerase (RNA) III (DNA directed) polypeptide B)
- Ruvbl1 (RuvB-like AAA ATPase 1)
- Mnat1 (menage a trois 1)
- Adcy5 (adenylate cyclase 5)
- Dkc1 (dyskeratosis congenita 1, dyskerin)
- Polr1a (polymerase (RNA) I polypeptide A)
- Brf2 (BRF2, RNA polymerase III transcription initiation factor 50kDa subunit)
- Adcy3 (adenylate cyclase 3)
- Nme3 (NME/NM23 nucleoside diphosphate kinase 3)
- Entpd3 (ectonucleoside triphosphate diphosphohydrolase 3)
- Gucy1b2 (guanylate cyclase 1, soluble, beta 2)
- Gtf3c1 (general transcription factor III C 1)
- Adcy9 (adenylate cyclase 9)
- Wdr12 (WD repeat domain 12)
- Gucy1a2 (guanylate cyclase 1, soluble, alpha 2)
- Polr1h (RNA polymerase I subunit H)
- Gucy2c (guanylate cyclase 2c)
